Organism: Homo sapiens
Source: ChEA3 tissue library, cervix
Content: genes co-expressed with the factor in samples of this tissue

Co-expressed genes (300):
H2AC12, H2BC12, H2AC18, H2AC11, H4C16, H2BC8, WDR74, H2AC21, H4C14, H4C2, H2BC21, H2AC8, H1-5, H2BC15, H2AC13, H4C5, H3C10, H3C15, H3C14, H3C13, H2AC6, H2BC5, H4C3, H2BC13, H2AC17,
H3C1, H3C7, H2BC10, H2AC14, H1-4, H4C9, H4C8, H2AC4, RP1-34B20.21, H2AC7, H4C1, H2AC20, H2BC4, H2BC11, H3C2, H2BC18, H2AC15, H3C4, AC083822.2, H2AC19, H3C8, LSMEM2, RP3-522J7.5, MYRF, C5orf63,
CTB-180A7.8, SH2D6, H2BC14, CYP2T1P, H2AC16, SHF, ZNF8-ERVK3-1, RP11-465K4.4, H2BC17, ARFRP1, H2AC25, H2BC20P, H2BC9, ANKLE1, H1-2, H4C11, H2BC7, TMEM107, PSMD8P1, TGIF1, CIMIP2A, ABHD14A-ACY1, RPL12P49, IER2, RP11-216L13.21,
PRAMENP, MAMDC4, SOCS3, UNC13D, RP11-201O14.2, CTC-479C5.11, COX6CP7, CTC-308K20.4, PLEKHG6, RPS20P31, C16orf90, SSR4P1, RNF225, PEX16, JUNB, CSTPP1, FASTKD4, RP1-134O19.3, PHOX2A, MTRNR2L11, FABP5P5, SPHAR, RSPH6A, AP5B1, RP11-831F12.4,
RP11-408I18.9, CHCT1, GTSF1L, SLC25A47, RP11-104H15.12, HCFC1R1, GARIN5B, ZFPM1, H2BC12L, C9orf50, ZNF687, JMJD4, NPW, ZNF619P1, RP11-216M21.1, LINC03040, RP11-109P14.8, TAS1R3, RP11-727F15.14, C19orf67, TRMT61A, TRIM11, ZNF646, RP11-429A20.2, C20orf144,
IL17C, SNRPGP18, ATP4A, RP11-203M5.6, AACSP1, ACTL10, ZNF561, AGRP, ATP5MFP1, PEX11G, AC010970.2, AL355480.3, ZNF638, NUP210L, GRK6, PROB1, TULP1, CIMAP1B, TMEM190, RP11-678B3.1, SPSB2, KB-226F1.4, RP11-295D4.7, C19orf25, RP1-168P16.3,
SH2D2A, RP11-295B17.6, AC002310.13, NDUFA3P2, RP11-28B23.1, AC005086.3, RAB26, RP11-762N20.1, C22orf15, CLDN19, AC107081.1, SACK1E, BCAR1, AC008759.1, RP11-184B22.2, FEM1A, ENPP7, THOC6, TEDC1, HR, H4C4, LSM6P2, TEX22, ARFGAP2, GRAPL,
YY1AP1, APBA3, LRRC14, ARMC7, ARHGAP23P1, TNS2, HCRTR1, HEXIM2, GADD45B, ADARB2, GTF2IP13, PKMYT1, GS1-214D18.3, CSRNP1, TIGD5, IL11, CCDC78, PMS2P2, TNFRSF12A, RP11-384A12.1, RP11-5P18.1, ST13P21, OR2K2, ASB6, MFRP,
PHB2, TRPM5, OSBPL10, CTD-2528L19.4, RP11-20I23.3, RPL7L1P10, SFXN5, PABPN1L, RP5-1147A1.2, PSD, RP11-539E17.3, RP11-452D2.2, MAP3K11, CH17-38B12.4, PLEKHJ1, TSSC4, CTC-273B12.7, SLC25A39P1, FTLP8, WDR38, COX6B2, TRAF2, RP11-613E4.5, ZAN, LENG9,
CPA1, RP11-347C12.8, ABHD17AP3, SEBOX, CDT1, ABHD17A, H4C15, TPRA1, IRF1, ING1, SAMD11, SPDYE2B, CPSF4, RTEL1-TNFRSF6B, AC005786.3, C12orf57, TRBV14, HSPA8P3, TMEM150A, CTC-422A18.1, PABPC1P1, CYFIP2, ACP4, CIAO3, MYL5,
RPL27P12, HES1, SBDSP1, TEAD3, ZSWIM4, BBC3, EME2, ANTKMT, H1-12P, CRIPTOP2, RP11-144G6.13, C21orf58, PTCH2, RP11-822E23.6, OVOL3, SCARA5, GTF2IRD1, TMEM235, RP1-128O3.5, APRT, OOSP1P1, RP11-365D23.2, RP1-130L23.1, LRWD1, SLC9A5,
ARHGEF16, DNAJB12, ALPL, ZC3H11D, ACY1, ABLIM2, NOTUM, ZC3H12A, PRKCZ, TMEM184A, SLC26A1, PPP1R27, GS1-124K5.10, TTI2, C8orf82, WDR25, BRD2, AC018867.1, RP11-567B20.2, CIMAP1A, TMEM120B, EIF5AP3, RP11-182I10.2, RP11-397P13.6, ERCC1

Transcription factor: ZNF354B (zinc finger protein 354B)
